Organism: Candidozyma auris
Source: Gene Ontology annotations
Aspect: biological process
Evidence codes: IEA electronic annotation

Genes annotated directly: acts upstream of or within, IEA (4):
B9J08_000816, CJI97_000818, CJI97_000827, CJI97_000834

GO term: UTP biosynthetic process
The chemical reactions and pathways resulting in the formation of UTP, uridine (5'-)triphosphate.
Identifier: GO:0006228
Synonyms: UTP anabolism; UTP biosynthesis; UTP formation; UTP synthesis
Parent terms: is a nucleoside triphosphate biosynthetic process; is a pyrimidine ribonucleoside triphosphate biosynthetic process; is a pyrimidine ribonucleotide biosynthetic process; is a UTP metabolic process
